GOBP_POSITIVE_REGULATION_OF_NEUROINFLAMMATORY_RESPONSE
Mus musculus, MSigDB 2026.2.Mm, GO biological process

positive regulation of neuroinflammatory response

Exact source: GO:0150078

Members (18):
- Ccl5 (C-C motif chemokine ligand 5)
- Ccr1 (C-C motif chemokine receptor 1)
- Ccr1l1 (C-C motif chemokine receptor 1 like 1)
- Clec16a (C-type lectin domain family 16, member A)
- Csf1r (colony stimulating factor 1 receptor)
- Ctsc (cathepsin C)
- Kcnn4 (potassium intermediate/small conductance calcium-activated channel, subfamily N, member 4)
- Lrrk2 (leucine-rich repeat kinase 2)
- Mapk1 (mitogen-activated protein kinase 1)
- Mapk3 (mitogen-activated protein kinase 3)
- Mmp8 (matrix metallopeptidase 8)
- Nupr1 (nuclear protein transcription regulator 1)
- Plcg2 (phospholipase C, gamma 2)
- Stap1 (signal transducing adaptor family member 1)
- Tafa3 (TAFA chemokine like family member 3)
- Trem2 (triggering receptor expressed on myeloid cells 2)
- Ttbk1 (tau tubulin kinase 1)
- Ttc1 (tetratricopeptide repeat domain 1)
